GO0043020 nadph oxidase complex
Rattus norvegicus, miEAA, miRWalk GO mature

microRNAs (2):
- rno-miR-25-3p
- rno-miR-92b-3p
